Gene set: PMC8446646-Table 9.xlsx-S9A-Table S9A Follow-up Gene Expression Analysis In The Frontal Lobe - Phonology-related Genes - Broca S Region Versus Premotor Region
Species: Homo sapiens
Database: Enrichr library Rummagene signatures
Study: PMC8446646
Set type: gene sets mined from supplementary tables of open-access papers
Resource: https://rummagene.com/

Labelled up (19):
- ATP2C2 (ATPase secretory pathway Ca2+ transporting 2)
- CCDC136 (coiled-coil domain containing 136)
- CMIP (c-Maf inducing protein)
- CNTNAP2 (contactin associated protein 2)
- COL4A2 (collagen type IV alpha 2 chain)
- CYFIP1 (cytoplasmic FMR1 interacting protein 1)
- DCDC2 (doublecortin domain containing 2)
- DNAAF4 (dynein axonemal assembly factor 4)
- FLNC (filamin C)
- FOXP2 (forkhead box P2)
- KIAA0319 (KIAA0319)
- MYO18B (myosin XVIIIB)
- NIPA1 (NIPA magnesium transporter 1)
- NIPA2 (NIPA magnesium transporter 2)
- NOP9 (NOP9 nucleolar protein)
- RBFOX2 (RNA binding fox-1 homolog 2)
- RIPOR2 (RHO family interacting cell polarization regulator 2)
- ROBO1 (roundabout guidance receptor 1)
- TUBGCP5 (tubulin gamma complex component 5)
